ACE2 (DNA-binding transcription factor ACE2)
Saccharomyces cerevisiae, TFLink, small- and large-scale evidence

Targets (592):
AAD16, AAD6, ABP1, ACB1, ACE2, ACO2, ACS2, ADE12, ADE13, ADE16, ADE17, ADE3, ADE5, ADH1, ADH2, ADH3, ADH5, ADK2, AEP1, AFG2, AGA1, AGA2, AHC1, AIM26, AIM44,
AIM46, AIM9, AKR2, ALD2, ALD5, ALG3, ALG7, ALO1, ALT1, AMN1, ANP1, APA1, APC2, API2, APL5, ARC1, ARC35, ARG4, ARG7, ARN2, ARO2, ARO3, ARO4, ASC1, ASH1,
ASN2, ATP15, ATP18, ATP19, ATP2, ATP20, ATX1, AUA1, AUR1, AVT7, BAR1, BAT1, BAT2, BDH1, BEM2, BIO2, BMH1, BNA1, BRP1, BTS1, BUD19, BUD27, BUD28, BUD9, CAB1,
CAB2, CDC11, CDC13, CDC26, CDC31, CDC6, CDS1, CEP3, CHD1, CHO1, CHO2, CHS7, CLA4, CLN2, CLN3, CLP1, CMC2, COQ6, COS4, COT1, COX18, CPR1, CPR4, CSE4, CSR1,
CTF13, CTS1, CUE4, CUP1-1, CUP1-2, CWH41, CWP1, CYS3, CYS4, DAL80, DAP1, DAT1, DBP6, DDR48, DID2, DIG1, DMA2, DPH2, DSE1, DSE2, DSE3, DSE4, DSK2, DUG1, ECM32,
ECM8, EGD2, EGT2, ELO1, ELO2, ELO3, ELP6, EMC5, ENB1, ENO1, ENV9, EOS1, EPT1, ERC1, ERG13, ERG25, ERG3, ERG4, ERG6, ERR1, ERR2, ERR3, ERV46, EXG1, FAA3,
FBA1, FCY2, FCY21, FEX1, FEX2, FIT2, FKH2, FKS3, FMC1, FMP42, FRS2, FRT1, FTR1, FUM1, FUN26, FUS2, GAB1, GAS2, GAS3, GAT1, GCD14, GDH3, GDI1, GEX2, GGA2,
GGC1, GLO1, GNA1, GPI16, GPI2, GPT2, GRX1, GTR1, GUF1, GUS1, HEK2, HEM13, HEM14, HEM2, HES1, HFD1, HHF1, HMLALPHA1, HMRA1, HMS2, HNT2, HNT3, HO, HOG1, HOM2,
HOM6, HOT13, HSP10, HSP150, HTB1, HXT11, HXT12, HXT16, HXT17, HXT2, ICP55, ICS2, IFA38, IGD1, ILV1, ILV6, IMD2, IMD4, INN1, IPP1, IRC25, ISR1, ISU2, ITC1, ITR2,
IXR1, KDX1, KEI1, KES1, KSS1, LAC1, LAG1, LAP2, LAP3, LCB3, LCP5, LEU1, LEU2, LPD1, LSB3, LSM2, LSM3, LSM6, LSM7, LYP1, LYS1, LYS12, LYS20, LYS21, LYS4,
LYS9, MAC1, MAD3, MATALPHA1, MCH4, MCH5, MCK1, MCM2, MCR1, MCT1, MDH1, MDH2, MDJ2, MDL2, MDM20, MDM31, MEF1, MEK1, MET17, MET4, MF(ALPHA)1, MF(ALPHA)2, MFA1, MGM101, MIC12,
MIT1, MNL1, MNN1, MRP4, MRP8, MRPL3, MRPL39, MRPL4, MRPL44, MRS2, MRX1, MSA1, MSA2, MSL5, MSN4, MSR1, MSS51, MTC3, MTC5, MUM2, MVD1, NAF1, NAP1, NCP1, NDC80,
NDJ1, NFS1, NIS1, NMA2, NMD3, NOP10, NOP8, NPL3, NPR1, NSA2, NSE5, NUP100, NVJ1, OAC1, OCA5, OM14, OPT1, OST3, OST5, OST6, OTU2, OXA1, PAH1, PAN6, PCI8,
PCL10, PCL2, PCL8, PCS60, PDA1, PET122, PET127, PET9, PEX13, PEX31, PFA4, PGA2, PGI1, PGS1, PHO3, PHO8, PHO84, PHS1, PIR1, PIR3, PIR5, PLB2, PMA1, PMI40, PMT3,
POM33, POR1, POR2, POX1, PRC1, PRE10, PRM1, PRO2, PRP16, PRY1, PRY3, PSA1, PSR1, PST1, PTR2, PUB1, PUT2, PYK2, RAD14, RAD53, RAS2, RBL2, RCF2, RDL1, REE1,
REG2, RGA2, RIB4, RIM11, RIT1, RMD9, RME1, RMI1, RNR2, RNR4, ROT2, RPA12, RPA14, RPA34, RPB10, RPC10, RPC17, RPE1, RPL19A, RPL26A, RPL27A, RPL29, RPL3, RPL31A, RPL33A,
RPL35A, RPL35B, RPL36A, RPL37A, RPL37B, RPL41A, RPL41B, RPL42A, RPL42B, RPL43B, RPL4A, RPL4B, RPL8A, RPL8B, RPN13, RPP1A, RPS0B, RPS10A, RPS10B, RPS14B, RPS17B, RPS1A, RPS1B, RPS21A, RPS21B,
RPS23A, RPS26A, RPS26B, RPS27A, RPS27B, RPS29A, RPS29B, RPS30A, RPS30B, RPS4A, RPS6A, RPS6B, RPS8B, RPT3, RSP5, RTC6, RTN1, RUP1, SAC1, SAD1, SAG1, SAH1, SAM1, SAM2, SAM50,
SAP4, SBH1, SBP1, SCP160, SCW11, SCW4, SDS23, SDT1, SEC12, SEC14, SEC59, SER3, SFL1, SGF29, SHE10, SIC1, SKP2, SLM1, SLM5, SMF3, SMK1, SMM1, SNA2, SNF7, SNQ2,
SNU56, SNX3, SPC2, SPE3, SPO1, SPO19, SPT4, SQT1, SSB1, SSH1, SSP120, SSS1, SSU1, SSY1, SSZ1, STE2, STE24, STE3, STE6, SUC2, SUI1, SUN4, SUR7, SWC5, SWD2,
SWM1, TAF1, TAH11, TAL1, TAT2, TCP1, TDA7, TDH1, TDH2, TDH3, TEA1, TEF1, TEF4, THI72, THR1, TIF1, TIM10, TIM11, TIM12, TIM23, TIM50, TIM8, TIP1, TIP20, TKL1,
TMA7, TNA1, TOA2, TOM40, TOM6, TOM7, TOS3, TPC1, TPK2, TPM1, TPS3, TRI1, TRP4, TRX1, TRX2, TSC10, TSC13, TSL1, TUB1, TUB2, TVP18, TYS1, UBA2, UBP6, UBX4,
ULI1, UME1, URA1, URA3, URA4, UTH1, UTR4, VAN1, VID30, VMA13, VPS5, VPS55, VPS65, VPS73, VRG4, WHI3, WSC4, WTM1, WTM2, YAP1, YBT1, YCK1, YCK2, YEA6, YHB1,
YIA6, YIF1, YIH1, YIP1, YLF2, YME1, YND1, YOX1, YRF1-2, YRF1-7, YSY6, ZEO1, ZRC1, ZRT1, ZRT3, ZUO1, ZWF1
